Organism: Homo sapiens
Source: Alliance of Genome Resources disease annotations
Evidence codes: IAGP association of genotype and phenotype

Associated genes (1):
- NSUN3 (NOP2/Sun RNA methyltransferase 3): implicated, IAGP

Disease: combined oxidative phosphorylation deficiency 48
A combined oxidative phosphorylation deficiency that has material basis in homozygous or compound heterozygous mutation in the NSUN3 gene on chromosome 3q11.2.
Identifier: DOID:0112112
Synonyms: COXPD48; NSUN3-RELATED CONDITION
Parent terms: is a autosomal recessive disease; is a combined oxidative phosphorylation deficiency
